# D-serine catabolic process

Organism: Escherichia coli K-12
Source: Gene Ontology annotations
Aspect: biological process
Evidence codes: IBA biological aspect of ancestor; IDA direct assay; IEA electronic annotation; IMP mutant phenotype

The chemical reactions and pathways resulting in the breakdown of D-serine.

Genes annotated directly (1):
- dsdA (D-serine ammonia-lyase): acts upstream of or within, IMP PMID:14216615; IDA PMID:5327100 | involved in, IEA; IBA

Identifier: GO:0036088
Synonyms: D-serine breakdown; D-serine catabolism; D-serine degradation
Parent terms: is a D-amino acid catabolic process
